# double stranded rna induced gene expression

Organism: Homo sapiens
Source: Harmonizome dataset Biocarta Pathways
Set type: pathway
Association: protein-pathway associations from curated pathways
Measurement: association by literature curation

Genes (14):
- RELA (RELA proto-oncogene, NF-kB subunit)
- NFKBIA (NFKB inhibitor alpha)
- IFNB1 (interferon beta 1)
- MAP4K4 (mitogen-activated protein kinase kinase kinase kinase 4)
- IFNA1 (interferon alpha 1)
- CHUK (component of inhibitor of nuclear factor kappa B kinase complex)
- DNAJC3 (DnaJ heat shock protein family (Hsp40) member C3)
- EIF2S1 (eukaryotic translation initiation factor 2 subunit alpha)
- EIF2S3 (eukaryotic translation initiation factor 2 subunit gamma)
- EIF2AK2 (eukaryotic translation initiation factor 2 alpha kinase 2)
- IKBKB (inhibitor of nuclear factor kappa B kinase subunit beta)
- EIF2S2 (eukaryotic translation initiation factor 2 subunit beta)
- TP53 (tumor protein p53)
- IKBKG (inhibitor of nuclear factor kappa B kinase regulatory subunit gamma)

Link: http://cgap.nci.nih.gov/Pathways/BioCarta/h_rnaPathway
